# RORC (RAR related orphan receptor C)

Organism: Homo sapiens
Source: ChEA3 tissue library, adipose
Content: genes co-expressed with the factor in samples of this tissue

Co-expressed genes (300):
FGL1 PRR15L KIRREL2 IL22RA1 RBPJL KLK1 CPB1 TMEM125 CLDN10 AQP8 CPA2 CPA1 OLFM4 PNLIPRP1 SYCN GJB1 REG3G GCG CTRC PNLIPRP2 SERPINI2 INS CELA3A CTRB1 REG1CP
PRSS1 REG1B REG1A CTRB2 CLPS GP2 PLA2G1B SERPINA4 CELA3B SPINK1 AMY2A CEL PRSS2 AQP12B PRSS3P2 CELA2A AQP12A PNLIP SLC39A5 CUZD1 RP11-331F4.4 CELA2B CFTR SST CELP
PDIA2 GNMT PTF1A BHLHA15 CD24 GUCA1C FAAH2 GLS2 KIF12 TMPRSS2 HPN AKR7A3 GOLT1A IAPP GSTA2 VTCN1 PRSS3P5 CFC1 TMEM52 PPY ALDOB FOXA3 BICDL2 OVOL2 SLC30A2
LEFTY1 SERPINA3 LLGL2 NR0B2 CASR KCNK16 GATM G6PC2 RAP1GAP MNX1 BSPRY CAMSAP3 AMBP CHGA SFRP5 TRPV6 PRSS3P1 CRB3 CLDN3 NPHS1 DPEP1 CTRL CRYBA2 BRSK2 HGD
ABCC8 RP11-569D9.5 KRTCAP3 WNK2 GRB7 KDF1 EPCAM PRSS16 CLDN4 RP11-407N17.3 MFSD6L ERICH5 RP11-709P2.1 ELMO3 LAD1 FAM3B TACSTD2 CHRM3 PROM1 ALB AC068831.17 LARGE2 KCNJ16 SCGB2A1 RP11-468N14.5
RBP1 MYLK2 SLC43A1 RHOV PRODH2 SPINT1 PRSS8 ARHGDIG TMED11P SMIM22 PAIP2B EPO RAB25 NRTN GC SPSB4 TM4SF4 FGFR3 AC243734.1 CBLC TECPR1 SLC35F3 FXYD2 ERO1B ELF3
RP11-680E19.2 SLC30A8 SERPINA6 TPRN AP1M2 REG4 ENTREP2 CDX2 CTNND2 KRT8 CLDN7 UNC5CL ITIH4 ANKRD22 SHISAL2B TRIM50 TMED6 REG3A HABP2 TMC4 LSR HNF4G PKHD1 SCML2P1 COMTD1
KCNJ11 MAT1A PGGHG NKX6-1 KIF1A F11 EGF IMPA2 NPM2 HNF1A ESRP2 SPTBN2 ERP27 CDH1 SHC2 SLC44A3 SYT6 INSM1 SERPINB1 GGT6 ELAPOR1 HEYL RP11-407P18.1 PCSK1N NEURL3
ESRP1 TTR PDX1 ENKD1 DERL3 RP11-206P5.2 GPRIN2 C1orf210 CHMP4C HTR3A XBP1 HEPACAM2 KSR1 RNF186 UGT2B15 SCTR SLC4A4 RIPK4 ARSL FA2H RASSF7 CAMK2N2 RFX6 DEFB1 VGF
FBXO2 GATA4 CNKSR1 CHGB BNIP5 EDN3 HOOK1 C1orf116 PCP2 CHDH C10orf120 ZNF98 RBBP8NL SDHDP1 EHF ANO9 FAM174B NHSL3 MT1G SYTL1 SUSD4 RP5-1187M17.10 KCNK5 CCNO CCDC187
RP11-40A7.2 CCDC110 TMEM70 PDCD4 DLG3 CRACR2B NRG4 MT1H A1CF RHOXF1P3 TBC1D30 SOWAHB CELF3 CXCL17 FOXA2 RAMP1 TC2N ILDR1 HID1 PKP3 RP11-420K14.2 SYBU PSMD6 ACY3 PGBD5
TCEA3 ZNF710 SERPINA5 FFAR1 PARD6A RHOXF1P1 P2RX1 PLXNA2 TMEM163 RP4-809F18.1 HOMER2 DUSP26 FXYD3 P4HTM CLDN9 SLC38A8 CERS4 BEX5 SPINT2 PRSS3 RAB17 SDCBP2 TPST2 DDIT4 PAK6
